col2a1
Homo sapiens, Harmonizome dataset GeneRIF Biological Term Annotations

collagen, type II, alpha 1. This gene encodes the alpha-1 chain of type II collagen, a fibrillar collagen found in cartilage and the vitreous humor of the eye. Mutations in this gene are associated with achondrogenesis, chondrodysplasia, early onset familial osteoarthritis, SED congenita, Langer-Saldino achondrogenesis, Kniest dysplasia, Stickler syndrome type I, and spondyloepimetaphyseal dysplasia Strudwick type. In addition, defects in processing chondrocalcin, a calcium binding protein that is the C-propeptide of this collagen molecule, are also associated with chondrodysplasia. There are two transcripts identified for this gene. [provided by RefSeq, Jul 2008] (NCBI Entrez Gene Database, 1280)

Set type: biological term
Association: gene-biological term associations from literature-supported statements describing functions of genes
Measurement: association by literature curation

Genes (25):
ABCA4, CCN2, COL11A1, COL11A2, COL1A1, COL2A1, COMP, EGR1, FZD4, IL1B, IL6, IL6R, IRF6, MMP2, RELA, SCX, SETD7, SIRT1, SMURF2, SOX9, SP1, SP3, TFAP2E, TGFB1, TIA1
